interdigital region between hindlimb digits 3 and 4 mesenchyme
Mus musculus, Alliance of Genome Resources curated wild-type expression

Identifier: EMAPA:17484
Parent terms: is a hindlimb interdigital region mesenchyme; part of interdigital region between hindlimb digits 3 and 4
Aspect: anatomical structure

Genes expressed here (9):
- Mical3 (microtubule associated monooxygenase, calponin and LIM domain containing 3): (TS23, RNA in situ) PMID:21267068
- Stambpl1 (STAM binding protein like 1): (TS23, RNA in situ) PMID:21267068
- Sostdc1 (sclerostin domain containing 1): (TS23, RNA in situ) PMID:21267068
- Lrrtm1 (leucine rich repeat transmembrane neuronal 1): (TS23, RNA in situ) PMID:21267068
- Sgk1 (serum/glucocorticoid regulated kinase 1): (TS23, RNA in situ) PMID:21267068
- Rgcc (regulator of cell cycle): (TS23, RNA in situ) PMID:21267068
- Osr1 (odd-skipped related transcription factor 1): (TS23, RNA in situ) PMID:21267068
- Galnt9 (polypeptide N-acetylgalactosaminyltransferase 9): (TS23, RNA in situ) PMID:21267068
- Nell2 (NEL-like 2): (TS23, RNA in situ) PMID:21267068
